GO term: fourth ventricle development
Species: Homo sapiens
Database: Gene Ontology annotations
Description: The process whose specific outcome is the progression of the fourth ventricle over time, from its formation to the mature structure. The fourth ventricle is an irregularly shaped cavity in the rhombencephalon, between the medulla oblongata, the pons, and the isthmus in front, and the cerebellum behind. It is continuous with the central canal of the cord below and with the cerebral aqueduct above, and through its lateral and median apertures it communicates with the subarachnoid space.
Identifier: GO:0021592
Parent terms: is a animal gross anatomical part developmental process; part of ventricular system development; part of hindbrain development
Aspect: biological process
Evidence codes: IEA electronic annotation; ISS sequence or structural similarity

Genes annotated directly (1):
- KDM2B (lysine demethylase 2B): involved in, ISS; IEA
